Gene-disease associations from all sources, text mining included, DisGeNET
Organism: Homo sapiens

INTERMEDIATE MUSCULAR DYSTROPHY: DMD
INTERSTITIAL LUNG AND LIVER DISEASE: MARS1, FARSB, SLA2
INTERSTITIAL LUNG DISEASE, NEPHROTIC SYNDROME, AND EPIDERMOLYSIS BULLOSA, CONGENITAL: ITGA3
INTIMAL MEDIAL THICKNESS OF INTERNAL CAROTID ARTERY, MODIFIER OF: PPARG
INVASIVE PNEUMOCOCCAL DISEASE, RECURRENT ISOLATED, 2 (disorder): IKBKG
IRAK4 Deficiency: IRAK4, MYD88, TLR4, MTA2, SUMF2
IRIDOGONIODYSGENESIS, TYPE 1 (disorder): FOXC1
IRIDOGONIODYSGENESIS, TYPE 2: PITX2, BARX1
IRIS HYPOPLASIA WITH GLAUCOMA: FOXC1
ISLETS OF LANGERHANS, ABSENCE OF: FOXP3
ISOLATED GROWTH HORMONE DEFICIENCY, TYPE IV: GHRHR, CSHL1, GH1
ISOLATED GROWTH HORMONE DEFICIENCY, TYPE V: RNPC3, GH1, GHRH
ISOVALERIC ACIDEMIA, TYPE I: IVD
ISS Stage I Plasma Cell Myeloma: HLA-C, IFNG
ITK Deficiency: ITK, SH2D1A, EOMES, MTA2
Iatrogenic Cushing's disease: CYP2B6, NR3C1, LEP, POMC
Iatrogenic Disease: CD2AP, MCF2L2
Iatrogenic Jakob-Creutzfeldt disease: GH1, PRNP, APOE
Iatrogenic hyperinsulinism: GCK, HNF4A
Ichthyosis Congenita I: TGM1, ALOX12B, ABCA12, ALOXE3, SULT2B1
Ichthyosis follicularis: MBTPS2, GJB2, GOLPH3
Ichthyosis follicularis atrichia photophobia syndrome: MBTPS2, GJB2, SAT1
Ichthyosis follicularis with alopecia and photophobia (IFAP): MBTPS2, TRPV3
Ichthyosis hystrix: KRT1, KRT5
Ichthyosis hystrix of Curth-Macklin: KRT1, KRT10
Ichthyosis hystrix, Curth Macklin type: KRT1
Ichthyosis with hypotrichosis, autosomal recessive: ST14
Ichthyosis, Nonlamellar and Nonerythrodermic, Congenital, Autosomal Recessive: CYP4F22
Icterus Gravis Neonatorum: NR1I2
Ideational Apraxia: BCL11A, FOXP2
Idiopathic Autoimmune Hemolytic Anemia: SLC14A1
Idiopathic CD4 lymphocytopenia: IL7
Idiopathic Extrahepatic Biliary Atresia: HAMP
Idiopathic Hypercatabolic Hypoproteinemia: CD55
Idiopathic Juxtafoveal Retinal Telangiectasia: CRB1
Idiopathic Membranous Glomerulopathy: TRPC6
Idiopathic Multicentric Osteolyses: MMP2
Idiopathic Parkinsonism or Parkinson's disease: SNCA
Idiopathic Precocious Puberty: TAC3, TACR3
Idiopathic acute pancreatitis: IL1RN
